Organism: Macaca mulatta
Source: Gene Ontology annotations
Aspect: molecular function
Evidence codes: IBA biological aspect of ancestor; IEA electronic annotation

Genes annotated directly (4):
- MROH1 (maestro heat like repeat family member 1): enables, IEA
- DEFB118 (defensin beta 118): enables, IBA; IEA
- LTF (lactotransferrin): enables, IEA
- NINJ1 (ninjurin 1): enables, IBA; IEA

Genes annotated directly: enables, IBA (6):
DEFB115, DEFB121, DEFB122, DEFB123, DEFB135, F7EN98

GO term: membrane destabilizing activity
Binding to a membrane and increasing its permeability. This may lead to cell membrane lysis and cell content release.
Identifier: GO:0140912
Parent terms: is a molecular_function
